microRNA set: FAM198A
Species: Homo sapiens
Database: miEAA, miRTarBase mature

microRNAs (11):
hsa-miR-1321 hsa-miR-3162-5p hsa-miR-329-3p hsa-miR-362-3p hsa-miR-3941 hsa-miR-4739 hsa-miR-4756-5p hsa-miR-4789-3p hsa-miR-603 hsa-miR-6760-5p hsa-miR-8485
